Pathway: ER-Phagosome pathway
Species: Rattus norvegicus
Database: Reactome, Enrichment Map gene sets
Identifier: 10185893
Note: members projected from human orthologs

Genes (49):
- AABR07044308.1
- B2m (beta-2 microglobulin)
- Calr (calreticulin)
- ENSRNOG00000064836
- H2-m10.6l (histocompatibility 2, M region locus 10.6 like)
- Pdia3 (protein disulfide isomerase family A, member 3)
- Psma1 (proteasome 20S subunit alpha 1)
- Psma2 (proteasome 20S subunit alpha 2)
- Psma3 (proteasome 20S subunit alpha 3)
- Psma4 (proteasome 20S subunit alpha 4)
- Psma5 (proteasome 20S subunit alpha 5)
- Psma6 (proteasome 20S subunit alpha 6)
- Psma7 (proteasome 20S subunit alpha 7)
- Psmb10 (proteasome 20S subunit beta 10)
- Psmb3 (proteasome 20S subunit beta 3)
- Psmb4 (proteasome 20S subunit beta 4)
- Psmb6 (proteasome 20S subunit beta 6)
- Psmb6l1 (proteasome 20S subunit beta 6 like 1)
- Psmb7 (proteasome 20S subunit beta 7)
- Psmb8 (proteasome 20S subunit beta 8)
- Psmb9 (proteasome 20S subunit beta 9)
- Psme1 (proteasome activator subunit 1)
- Psme2 (proteasome activator subunit 2)
- RT1-A-ps
- RT1-CE1 (RT1 class I, locus1)
- RT1-CE10 (RT1 class I, locus CE10)
- RT1-CE14 (RT1 class I, locus CE14)
- RT1-CE16 (RT1 class I, locus CE16)
- RT1-CE2 (RT1 class I, locus CE2)
- Rt1-ec3
- RT1-M1-2 (RT1 class I, locus M1, gene 2)
- RT1-M1-4 (RT1 class I, locus M1, gene 4)
- RT1-M1-5 (RT1 class I, M1, gene 5)
- RT1-M10-ps1 (RT1 class I, locus M10, pseudogene 1)
- RT1-M10-ps5
- RT1-M2 (RT1 class Ib, locus M2)
- RT1-M3-1 (RT1 class Ib, locus M3, gene 1)
- RT1-M5 (RT1 class Ib, locus M5)
- RT1-N3 (RT1 class Ib, locus N3)
- RT1-O1l1 (RT1 class Ib, locus O1 like 1)
- RT1-S3 (RT1 class Ib, locus S3)
- Sec22b (SEC22 homolog B, vesicle trafficking protein)
- Snap23 (synaptosome associated protein 23)
- Stx4 (syntaxin 4)
- Tap1 (transporter 1, ATP binding cassette subfamily B member)
- Tap2 (transporter 2, ATP binding cassette subfamily B member)
- Tapbp (TAP binding protein)
- Vamp3 (vesicle-associated membrane protein 3)
- Vamp8 (vesicle-associated membrane protein 8)
